oviduct development
Macaca mulatta, Gene Ontology annotations

The reproductive developmental process whose specific outcome is the progression of an oviduct over time, from its formation to the mature structure. An oviduct is a tube through which an ova passes from the ovary to the uterus, or from the ovary to the outside of the organism.

Identifier: GO:0060066
Parent terms: is a tube development; is a reproductive structure development; is a animal gross anatomical part developmental process
Child terms with annotated genes: oviduct epithelium development (1)
Aspect: biological process
Evidence codes: IEA electronic annotation

Genes annotated directly (2):
- LHX1 (LIM homeobox 1): involved in, IEA
- WNT7A (Wnt family member 7A): involved in, IEA
